bis(5'-adenosyl)-triphosphatase activity
Mus musculus, Gene Ontology annotations

Catalysis of the reaction: P(1),P(3)-bis(5'-adenosyl) triphosphate + H2O = ADP + AMP + 2 H+.

Identifier: GO:0047710
Parent terms: is a pyrophosphatase activity
Aspect: molecular function
Evidence codes: IBA biological aspect of ancestor; IEA electronic annotation; ISO sequence orthology; ISS sequence or structural similarity

Genes annotated directly (3):
- Enpp3 (ectonucleotide pyrophosphatase/phosphodiesterase 3): enables, ISS; IEA; ISO
- Enpp4 (ectonucleotide pyrophosphatase/phosphodiesterase 4): enables, IEA; IBA; ISO
- Fhit (fragile histidine triad gene): enables, IEA; ISS; IBA; ISO; 1 more
